GO term: detoxification of iron ion
Species: Drosophila melanogaster
Database: Gene Ontology annotations
Description: Any process that reduces or removes the toxicity of iron ion. These include transport of iron away from sensitive areas and to compartments or complexes whose purpose is sequestration of iron ion.
Identifier: GO:1990461
Parent terms: is a detoxification of inorganic compound; part of response to iron ion
Aspect: biological process
Evidence codes: IMP mutant phenotype

Genes annotated directly (2):
- Fer1HCH (Ferritin 1 heavy chain homologue): involved in, IMP PMID:23064556
- Fer2LCH (Ferritin 2 light chain homologue): involved in, IMP PMID:23064556
